Organism: Rattus norvegicus
Source: Gene Ontology annotations
Aspect: biological process
Evidence codes: IDA direct assay; IEA electronic annotation; IMP mutant phenotype; ISO sequence orthology; ISS sequence or structural similarity

Genes annotated directly (10):
- Prkg1 (protein kinase cGMP-dependent 1): involved in, IMP PMID:12930792
- Mtnr1b (melatonin receptor 1B): involved in, IDA PMID:12643943
- Fbxw11 (F-box and WD repeat domain containing 11): involved in, IEA; ISO
- Nr1d1 (nuclear receptor subfamily 1, group D, member 1): involved in, IDA PMID:18946026
- Clock (clock circadian regulator): involved in, ISO
- Rora (RAR-related orphan receptor A): involved in, ISO
- Timeless (timeless circadian regulator): involved in, IMP PMID:14564007
- Rorc (RAR-related orphan receptor C): involved in, ISO
- Btrc (beta-transducin repeat containing E3 ubiquitin protein ligase): involved in, IEA; ISO
- Bmal2 (basic helix-loop-helix ARNT like 2): involved in, IEA; ISO

Genes annotated directly: involved in, ISS; ISO (4):
Thrap3 Bmal1 Kat5 Nkx2-1

Further genes annotated to more specific terms (19):
- Adora2a (adenosine A2a receptor)
- Alb (albumin)
- Casp1 (caspase 1)
- Ghrh (growth hormone releasing hormone)
- Ghrhr (growth hormone releasing hormone receptor)
- Ghrl (ghrelin and obestatin prepropeptide)
- Nlgn1 (neuroligin 1)
- Nps (neuropeptide S)
- Npy2r (neuropeptide Y receptor Y2)
- Opn4 (opsin 4)
- Pmch (pro-melanin-concentrating hormone)
- Ptgdr (prostaglandin D2 receptor)
- Ptgdrl1 (prostaglandin D2 receptor-like 1)
- Ptger1 (prostaglandin E receptor 1)
- Ptger2 (prostaglandin E receptor 2)
- Ptger3 (prostaglandin E receptor 3)
- Ptger4 (prostaglandin E receptor 4)
- Uts2 (urotensin 2)
- Uts2r (urotensin 2 receptor)

GO term: positive regulation of circadian rhythm
Any process that activates or increases the frequency, rate or extent of a circadian rhythm behavior.
Identifier: GO:0042753
Synonyms: up regulation of circadian rhythm; up-regulation of circadian rhythm; upregulation of circadian rhythm
Parent terms: is a regulation of circadian rhythm; is a positive regulation of biological process
Regulates: positively regulates circadian rhythm
Child terms with annotated genes: positive regulation of circadian sleep/wake cycle, wakefulness (5); positive regulation of circadian sleep/wake cycle, sleep (17)
